Chroicoptera sp. Kasungu: curated Gene Ontology annotations
Source: UniProt-GOA
Evidence codes: ISS sequence or structural similarity

extracellular region (cellular component, GO:0005576)
- P86647 (Periviscerokinin-2): located in, ISS
- P86646 (Periviscerokinin-1): located in, ISS
